Organism: Homo sapiens
Source: ChEA3, GTEx co-expression library
Content: the 300 genes whose expression follows the factor's most closely across GTEx samples

Co-expressed genes (300):
ZNF100, TASOR, ZSCAN12, ZNF85, ZNF451, ARID4B, RBBP4, PARP11, ZNF525, ZNF736, SETDB2, EDRF1, S100PBP, ZNF257, ZNF709, SNX14, POC5, TPR, BBIP1, CNTRL, SMARCA5, SETX, ZNF730, CEP295, SNRNP200,
EWSR1, MSH6, MTF2, ZNF136, PPWD1, CEP57, POT1, POLI, CBX3, ZMYM4, PMS1, USP1, G2E3, CEP120, FANCM, ZNF318, ZNF829, MGA, NASP, SUZ12, EDRF1-AS1, HAUS6, MDC1, ZNF607, BBX,
ZNF19, ZNF599, KIAA1586, SF3B1, KNTC1, RBM26-AS1, RASA1, TFAM, APPBP2, C4orf46, FBXO43, FAM76B, HNRNPA2B1, TPP2, ZSCAN9, ZNF546, CEP162, PABIR2, SMARCD1, ZKSCAN4, IFT70B, ZNF66, APH1B, ZNF567, SUPT16H,
ZNF677, FANCD2, RANBP17, SFR1, STT3B, RAD17, ZIK1, CTDSPL2, ZNF610, ZSCAN29, ZIM2, POLK, TMPO-AS1, ZMYM2, CAPRIN1, NUP107, C18orf54, ZBTB26, ZNF737, TBP, HAUS3, ADNP, SASS6, FUS, ZMYM6,
CREB1, HERC5, CEP152, U2SURP, POLG2, ZNF391, ZNF226, ZNF160, HLTF, ZGRF1, USP48, ZFP30, RNF38, RBM26, ZNF738, HNRNPU, SLC24A1, LINC00908, DBF4, ZNF596, CCDC124, PHF6, DDHD1, SPATA20, ZBTB32,
LEKR1, CLTB, ZNF518A, HNRNPK, AGBL3, EHMT1, TPTE2, ZNF606, CEP135, IRAK1BP1, STUB1, ZNF254, SETDB1, PPHLN1, ZKSCAN8, SECISBP2, ZNF625, EXOSC9, NUP160, ZNF20, UBTD2, CCDC138, ZNF660, TMF1, ZNF570,
ZNF124, DMTF1, DSN1, TOPBP1, KHDRBS1, USP51, ALMS1, HNRNPA1, RNF138, MEX3C, DLGAP4-AS1, SUV39H2, TDP1, BCLAF1, SRSF11, GORAB, WDR90, GMPS, MAP3K14-AS1, SMC3, CEP192, TRIM33, BRD2, POLR1HASP, LINC01858,
RAD51D, ZBTB7A, ZNF789, RBBP6, USPL1, TMEM209, METTL14, TENT2, RTTN, WDR48, ZNF345, PCBP2, CEP43, CLHC1, TOE1, DHX9, MALINC1, ZNF175, RBMX, ILF3, LINC01685, IFT74, EFCAB11, ZNF766, POP7,
ERMARD, TIA1, C20orf96, PAN3, PJVK, MED23, SGO2, CPAP, LINC02021, SYCP2, SUPT20H, MSH5, SUGP2, VASH2, TSSK4, ZNF572, SCAMP1-AS1, CENPC, MMS22L, ZNF763, ETAA1, ASXL1, KIF15, SCAND3, CMTR1,
KPNA5, ZNF850, CCDC178, RFC3, ITPRIPL1, UBXN7, MIS18BP1, ZWILCH, ITGB3BP, SPATA3-AS1, TRIP12, NONO, DNAH14, IREB2, SENP1, NPAT, NPM1, SRRT, LRRIQ3, ZNF609, HNRNPH1, GLB1L, NHLRC3, PLK4, USP44,
DBF4B, GINS1, C10orf88, IFT70A, ZNF280C, ZNF782, CDC25A, KDM1A, FANCI, SPATA7, STK36, HRAS, NEMP2, ATF2, THUMPD1, BUB1, ROCK1P1, AUNIP, ANKAR, KIF2C, BAZ2A, IQCB1, NUF2, TMEM277P, C6orf62,
YEATS4, HNRNPA3, ZNF624, RAD21, SENP6, JADE3, LINC00654, RSBN1L, ZNF681, DIS3, ZNF90, INTS6L, DSCR9, SPMIP4, ZNF627, ANKRD36, SIMC1, BEND4, IHO1, ZNF512, HAUS5, NSD2, ANKRA2, DDX20, ATXN2L

Transcription factor: ZNF43 (zinc finger protein 43)
